Gene set: EIF3E
Species: Homo sapiens
Database: Harmonizome dataset Pathway Commons Protein-Protein Interactions
Description: eukaryotic translation initiation factor 3, subunit E.  (NCBI Entrez Gene Database, 3646)
Link: http://www.ncbi.nlm.nih.gov/gene/3646
Set type: interacting protein
Association: protein-protein associations from low-throughput or high-throughput protein-protein interaction data
Measurement: association by data aggregation

Genes (1775):
A1CF, AAK1, AARS1, AASS, ABCB7, ABCD3, ABCE1, ABCF1, ABCF3, ABT1, ACACA, ACADM, ACAT1, ACIN1, ACLY, ACO2, ACOT8, ACOT9, ACOX1, ACP1, ACSM3, ACTB, ACTC1, ACTL6A, ACTN4,
ACTR1A, ACTR2, ACTR3, ADAMTSL4, ADD3, ADGRB1, ADNP, AFDN, AFG2A, AFG2B, AGBL1, AGO1, AGO3, AGRN, AHCY, AHNAK, AIFM1, AIMP1, AIMP2, AK2, AKAP1, AKAP8, AKAP8L, AKAP9, AKR7A2,
ALB, ALDH18A1, ALDH1B1, ALDH3A2, ALDOA, ALKBH5, ALMS1, ALYREF, ANAPC1, ANAPC2, ANKHD1, ANKRD17, ANKZF1, ANLN, ANP32A, ANP32B, ANXA1, ANXA2, ANXA6, ANXA7, AP1B1, AP2A1, AP2B1, AP2M1, AP2S1,
AP3B1, APBA2, APBB1IP, API5, APOB, APOE, APRT, AQR, ARAP1, ARCN1, ARF4, ARF5, ARF6, ARFGEF2, ARG1, ARHGAP21, ARHGEF1, ARHGEF12, ARHGEF2, ARID1A, ARL1, ARL2, ARNT, ARPC3, ARPC5,
ARRB1, ARRB2, ASAH1, ASCC2, ASCC3, ASF1A, ASF1B, ASPH, ASS1, ATAD3A, ATAD3B, ATG12, ATIC, ATM, ATP1A1, ATP2A2, ATP5F1A, ATP5F1B, ATP5F1C, ATP5F1D, ATP5ME, ATP5MF, ATP5PB, ATP5PD, ATP5PO,
ATP6AP2, ATR, ATRX, ATXN2L, AUH, AURKA, AURKB, AZI2, BABAM1, BAZ1A, BCAP31, BCAS2, BCL7C, BCLAF1, BCR, BICD2, BLM, BLVRB, BMP2K, BMS1, BOLA2, BRD8, BRIX1, BTAF1, BUB1,
BUB1B, BUB3, BUD23, BUD31, BYSL, BZW1, BZW2, C19orf53, C1QBP, CACYBP, CAD, CALCOCO2, CALD1, CALM1, CALR, CAMK1D, CAMK2D, CAMK2G, CAMKK2, CAND1, CAPG, CAPN1, CAPNS1, CAPRIN1, CAPZA1,
CAPZB, CARM1, CAT, CAVIN1, CAVIN3, CBL, CBX3, CCAR1, CCDC86, CCDC88C, CCN1, CCNB1, CCNT1, CCT2, CCT3, CCT4, CCT5, CCT6A, CCT7, CCT8, CD2AP, CD4, CD81, CDC16, CDC23,
CDC27, CDC42, CDC5L, CDC73, CDK1, CDK12, CDK2, CDK2AP1, CDK3, CDK9, CDKN2AIP, CELF1, CELF2, CEPT1, CFAP410, CFL1, CHCHD1, CHCHD2, CHCHD3, CHD1L, CHD3, CHD4, CHD7, CHD8, CHEK1,
CHERP, CHLSN, CHMP2A, CHMP4B, CHTF18, CIRBP, CKAP4, CKAP5, CLIC1, CLP1, CLTA, CLTC, CMAS, CNBP, CNOT1, CNP, CNTF, COASY, COL17A1, COL8A1, COLGALT1, COPA, COPB1, COPB2, COPE,
COPG1, COPG2, COPS2, COPS3, COPS5, COPS6, COPS7A, COPS7B, COPS8, CORO1C, CPNE3, CPSF1, CPSF2, CPSF3, CPSF4, CPSF6, CPSF7, CPT1A, CRKL, CRYBG1, CSDE1, CSE1L, CSK, CSN3, CSNK1A1,
CSNK1D, CSNK1E, CSNK2A1, CSNK2A2, CSNK2B, CSTF1, CSTF2, CSTF3, CTCF, CTNNA1, CTNND1, CTSB, CTSD, CTSH, CTTN, CUL1, CWF19L1, CYCS, DAP3, DARS1, DARS2, DAZAP1, DBN1, DBR1, DCAF1,
DCC, DCD, DCTN1, DCTN2, DDA1, DDB1, DDOST, DDR1, DDRGK1, DDX1, DDX17, DDX18, DDX19A, DDX19B, DDX20, DDX21, DDX23, DDX24, DDX27, DDX28, DDX39A, DDX39B, DDX3X, DDX3Y, DDX41,
DDX42, DDX46, DDX47, DDX5, DDX50, DDX52, DDX54, DDX55, DDX56, DDX6, DECR1, DECR2, DEGS1, DEPDC7, DHCR24, DHRS2, DHX15, DHX16, DHX30, DHX38, DHX57, DHX8, DHX9, DIAPH1, DIAPH3,
DIDO1, DIMT1, DIS3, DKC1, DLAT, DLST, DMAP1, DNAH1, DNAJA1, DNAJA2, DNAJA3, DNAJB6, DNAJC10, DNAJC13, DNAJC7, DNAJC9, DNM1L, DNM2, DNMT1, DOCK1, DOCK2, DOHH, DOK1, DPF2, DPM1,
DPY30, DRG1, DSC1, DSG1, DSP, DST, DTYMK, DUS3L, DYNC1H1, DYNC1I2, DYNC1LI1, DYNC1LI2, DYNLL1, E2F1, EBNA1BP2, ECI2, ECPAS, EDC4, EEA1, EEF1A1, EEF1A1P5, EEF1A2, EEF1B2, EEF1D, EEF1E1,
EEF1G, EEF2, EEFSEC, EFTUD2, EGFR, EHD1, EHD4, EHHADH, EIF1B, EIF2B1, EIF2B2, EIF2B4, EIF2S1, EIF2S2, EIF2S3, EIF3A, EIF3B, EIF3C, EIF3CL, EIF3D, EIF3F, EIF3G, EIF3H, EIF3I, EIF3J,
EIF3K, EIF3L, EIF3M, EIF4A1, EIF4A2, EIF4A3, EIF4B, EIF4E, EIF4E2, EIF4E3, EIF4EBP1, EIF4EBP3, EIF4ENIF1, EIF4G1, EIF4G2, EIF4G3, EIF4H, EIF5, EIF5A2, EIF5B, EIF6, ELAVL1, ELP1, EMD, EMG1,
EML3, EML4, ENAH, ENO1, EP400, EPAS1, EPB41, EPB41L1, EPN1, EPPK1, EPRS1, EPS15, EPS15L1, EPS8L2, ERCC3, ERH, ERLIN1, ESD, ESF1, ESYT1, ESYT2, ETF1, ETFA, ETV6, EWSR1,
EXOC1, EXOC2, EXOC3, EXOC4, EXOC5, EXOC7, EXOSC10, EXOSC4, EXOSC5, EXOSC6, EZR, FAF1, FAM120A, FAM151B, FANCD2, FANCI, FAR1, FARSB, FASN, FASTKD2, FBL, FBXO22, FBXO6, FBXW7, FBXW8,
FECH, FEN1, FER, FERMT1, FERMT3, FGFBP1, FHOD1, FIP1L1, FKBP4, FLAD1, FLCN, FLG2, FLII, FLNA, FLNB, FLNC, FLOT1, FMR1, FN1, FNIP1, FNTA, FOXC1, FSCN1, FUBP1, FUBP3,
FUS, FXR1, FYTTD1, G3BP1, G3BP2, GAK, GALK1, GANAB, GAPDH, GART, GATAD2A, GATAD2B, GCA, GCDH, GCN1, GDI2, GEMIN4, GEMIN5, GLRX3, GMPS, GNA14, GNAI2, GNAI3, GNB1L, GNL2,
GNL3, GOLGA1, GOLGA2, GOLGA7, GOLGB1, GP1BB, GPAA1, GPATCH4, GPBP1L1, GPC4, GPKOW, GPRASP2, GPRC5A, GPT2, GRB2, GRB7, GRWD1, GSDME, GSK3A, GSK3B, GSN, GSPT1, GSTK1, GSTP1, GTF2B,
GTF2E1, GTF2I, GTF3C1, GTF3C2, GTF3C3, GTF3C4, GTF3C5, GTPBP1, GTPBP10, GTPBP4, GUF1, GULP1, GVINP1, GYS1, H1-1, H1-10, H1-2, H1-3, H1-4, H1-5, H2AJ, H2BC13, H2BC15, H2BC21, H2BC7,
H3-4, H4C6, HACD3, HACL2, HADHA, HADHB, HAP1, HARS1, HARS2, HASPIN, HBA2, HBE1, HBG1, HBG2, HBS1L, HBZ, HDAC1, HDAC2, HDAC6, HDLBP, HEATR1, HEBP1, HELLS, HERC2, HEXIM1,
HIGD1A, HIP1, HIP1R, HIRA, HK2, HKDC1, HLTF, HMGA1, HMGB1, HMGB2, HNF1A, HNF4A, HNRNPA0, HNRNPA1, HNRNPA2B1, HNRNPA3, HNRNPAB, HNRNPC, HNRNPD, HNRNPDL, HNRNPF, HNRNPH1, HNRNPH3, HNRNPK, HNRNPL,
HNRNPLL, HNRNPM, HNRNPR, HNRNPU, HNRNPUL1, HNRNPUL2, HP1BP3, HPSE, HRNR, HSD17B10, HSD17B4, HSP90AA1, HSP90AB1, HSP90B1, HSPA12A, HSPA1B, HSPA4, HSPA5, HSPA6, HSPA8, HSPA9, HSPB1, HSPD1, HSPE1, HSPH1,
HTATSF1, HUWE1, IARS1, ICAM1, IDH3A, IDH3B, IDH3G, IDS, IFI16, IFIT1, IFT122, IGF2BP1, IGF2BP2, IGF2BP3, IGF2R, IGHG1, IGSF8, IK, IKBKE, ILF2, ILF3, ILK, IMMT, IMP3, IMPDH2,
INPPL1, INTS1, INTS12, INTS13, INTS3, IPO13, IPO4, IPO5, IPO7, IPO9, IQGAP1, IQGAP2, IQGAP3, IRAK1, IRS4, IST1, ITCH, ITGA4, ITGA5, ITGB4, ITSN2, JAK1, JUP, KARS1, KCNAB1,
KCNAB2, KCTD12, KDM1A, KHDRBS1, KHSRP, KIDINS220, KIF11, KIF21A, KIF27, KIF2A, KIF2C, KIF4A, KIFBP, KIFC1, KLB, KMT2D, KPNA1, KPNA2, KPNA4, KPNB1, KRT1, KRT10, KRT13, KRT14, KRT15,
KRT16, KRT17, KRT18, KRT19, KRT2, KRT4, KRT5, KRT6A, KRT6B, KRT7, KRT73, KRT77, KRT78, KRT8, KRT80, KRT9, KTI12, KTN1, LAD1, LAMA5, LAMB2, LARP1, LARP1B, LARP4, LARP4B,
LARS1, LCK, LDHA, LDHB, LDLRAP1, LGALS1, LGALS3BP, LIG3, LIMA1, LIMD1, LIMS1, LIN7C, LMNA, LMNB1, LONP1, LRPPRC, LRRC40, LRRC47, LRRC59, LRWD1, LSG1, LSM1, LSM12, LSM14A, LSM2,
LSM3, LSM4, LSM6, LSM7, LUC7L, LUC7L2, LUC7L3, LYAR, LYPLA1, LYPLA2, LYZ, MACF1, MACROD1, MACROH2A1, MAD1L1, MAGED1, MAGED2, MAGT1, MAMDC2, MAP1B, MAP1S, MAP2K2, MAP2K3, MAP2K7, MAP3K11,
MAP4, MAP4K4, MAP7D1, MAPK1, MAPK14, MAPK8, MAPKAP1, MAPRE1, MARCKS, MARK1, MARK2, MARK3, MARK4, MARS1, MATR3, MAX, MBD3, MBNL1, MCL1, MCM2, MCM3, MCM4, MCM5, MCM6, MCM7,
MDN1, ME2, MED1, MED4, MELK, MEMO1, MET, METTL1, METTL13, MGME1, MICU1, MICU2, MIF, MLEC, MLH1, MLKL, MME, MMS19, MOGS, MORF4L1, MORF4L2, MPG, MPHOSPH10, MPO, MRE11,
MRM1, MRPL11, MRPL12, MRPL15, MRPL17, MRPL18, MRPL19, MRPL40, MRPL41, MRPL43, MRPL48, MRPL9, MRPS11, MRPS12, MRPS14, MRPS15, MRPS16, MRPS17, MRPS18B, MRPS18C, MRPS2, MRPS22, MRPS23, MRPS26, MRPS27,
MRPS28, MRPS31, MRPS34, MRPS35, MRPS7, MRPS9, MRTO4, MSH2, MSH3, MSH6, MTA2, MTDH, MTFMT, MTHFD1, MTHFD1L, MTREX, MVP, MYBBP1A, MYC, MYH10, MYH9, MYL12A, MYL6, MYO15B, MYO18A,
MYO1A, MYO1C, MYO5C, MYO9A, MYO9B, N4BP3, NAA15, NAA38, NACA, NACC1, NAP1L1, NAP1L4, NAPA, NARS1, NARS2, NASP, NAT10, NBN, NCAPD2, NCAPD3, NCAPG, NCAPH, NCKAP1, NCOA3, NCOR1,
NCOR2, NDC80, NDRG1, NDUFA2, NDUFA5, NDUFA8, NDUFS1, NDUFS2, NDUFS3, NEDD8, NEK9, NELFB, NELFCD, NELFE, NEURL4, NFAT5, NFIC, NFU1, NIBAN2, NIP7, NIPBL, NIPSNAP1, NKX1-1, NME2, NMT1,
NOA1, NOB1, NOC2L, NOC3L, NOC4L, NOLC1, NOM1, NONO, NOP14, NOP16, NOP2, NOP53, NOP56, NOP9, NPM1, NQO1, NQO2, NR2C2, NR2F2, NR2F6, NRF1, NSF, NSRP1, NSUN2, NSUN5,
NTN1, NTPCR, NUAK1, NUCLEOLIN, NUDC, NUDT21, NUF2, NUFIP2, NUMA1, NUP133, NUP153, NUP155, NUP188, NUP210, NUP214, NUP37, NUP93, NUSAP1, NXF1, OAT, OBSL1, OLA1, ORC2, ORC3, OSBPL3,
OSBPL6, OXSR1, P4HA1, PABPC1, PABPC4, PABPN1, PAFAH1B3, PAICS, PAK1, PAK4, PARN, PARP1, PARP4, PARVA, PARVB, PAXIP1, PBRM1, PBXIP1, PCBP1, PCBP2, PCF11, PCM1, PCMT1, PDCD10, PDCD6,
PDCD6IP, PDHA1, PDHB, PDIA4, PDIA6, PDLIM7, PDPK1, PECR, PEG10, PEG3, PELO, PELP1, PES1, PFDN2, PFKL, PFKM, PFKP, PFN1, PGAM5, PGD, PGGT1B, PHB1, PHB2, PHF3, PHF5A,
PHGDH, PI4KA, PICALM, PIGK, PIK3R2, PIK3R4, PIM1, PIN1, PIP4K2A, PKM, PKN1, PKN2, PKP3, PLCD3, PLEC, PLEKHA7, PLK1, PLOD3, PLRG1, PML, PMVK, PNN, PNO1, PNP, PNPLA6,
POGZ, POLD1, POLD2, POLD3, POLDIP2, POLDIP3, POLE, POLE3, POLE4, POLR1A, POLR1C, POLR1G, POLR2A, POLR2B, POLR2C, POLR2D, POLR2E, POLR2H, POLR2I, POLR3A, POLR3C, POLRMT, POP1, POP4, PPA1,
PPIA, PPID, PPIG, PPIH, PPIL1, PPIL4, PPL, PPM1A, PPM1B, PPP1CA, PPP1CB, PPP1CC, PPP1R10, PPP1R12A, PPP2CB, PPP2R1A, PPP2R1B, PPP6C, PPT1, PRDX1, PRDX2, PRDX6, PRKAA1, PRKAA2, PRKAB1,
PRKAB2, PRKACA, PRKAG1, PRKAG2, PRKAR1A, PRKCA, PRKCD, PRKCI, PRKCSH, PRKDC, PRMT1, PRMT5, PRP4K, PRPF19, PRPF3, PRPF31, PRPF4, PRPF40A, PRPF6, PRPF8, PRRC2A, PRRC2B, PRRC2C, PSIP1, PSMA1,
PSMA2, PSMA3, PSMA4, PSMA5, PSMA6, PSMA7, PSMB1, PSMB2, PSMB3, PSMB4, PSMB5, PSMC1, PSMC2, PSMC3, PSMC4, PSMC5, PSMC6, PSMD1, PSMD11, PSMD12, PSMD13, PSMD2, PSMD3, PSMD4, PSMD6,
PSMD7, PSMD9, PSME3, PSME4, PSPC1, PTBP1, PTBP3, PTCD3, PTGES2, PTGES3, PTK2, PTK2B, PTPN11, PTPN14, PTPN23, PTRH2, PUF60, PUM1, PUM2, PUM3, PURA, PUS1, PUS7, PUS7L, PWP1,
PYCR1, PYCR3, QARS, QKI, RAB10, RAB35, RAC1, RAC2, RACGAP1, RACK1, RAD17, RAD18, RAD21, RAD50, RAE1, RAF1, RALY, RAN, RANBP1, RANBP2, RANGAP1, RAP1B, RAP2B, RARS1, RARS2,
RASAL3, RAVER1, RBBP4, RBBP5, RBBP7, RBM10, RBM12, RBM14, RBM15, RBM17, RBM19, RBM22, RBM26, RBM27, RBM3, RBM39, RBM4, RBM42, RBM45, RBMX, RCC1, RCC2, RCN1, RCOR1, RECQL,
RFC1, RFC2, RFC3, RFC4, RFC5, RGPD6, RGS2, RIF1, RING1, RIOK1, RNF2, RNF20, RNF40, RNGTT, RNH1, RNMT, ROCK2, RPA1, RPL10, RPL10A, RPL11, RPL12, RPL13, RPL13A, RPL14,
RPL15, RPL17, RPL18, RPL18A, RPL19, RPL21, RPL22, RPL23, RPL23A, RPL24, RPL26, RPL26L1, RPL27, RPL27A, RPL28, RPL29, RPL3, RPL30, RPL31, RPL32, RPL35, RPL35A, RPL36, RPL36A, RPL37,
RPL37A, RPL38, RPL4, RPL5, RPL6, RPL7, RPL7A, RPL8, RPLP0, RPLP1, RPLP2, RPN1, RPN2, RPP30, RPP38, RPS10, RPS11, RPS12, RPS13, RPS14, RPS15, RPS15A, RPS16, RPS17, RPS18,
RPS19, RPS2, RPS20, RPS21, RPS23, RPS24, RPS25, RPS26, RPS27, RPS27L, RPS28, RPS29, RPS3, RPS3A, RPS4X, RPS4Y2, RPS5, RPS6, RPS6KA1, RPS6KA3, RPS6KA4, RPS6KA6, RPS6KB2, RPS7, RPS8,
RPS9, RPSA, RRBP1, RRM2, RRP12, RRS1, RSL1D1, RTCA, RTCB, RTRAF, RUNDC3A, RUVBL1, RUVBL2, RXRB, S100A10, S100A7, S100A8, S100A9, SACK1H, SAFB2, SAP18, SAR1B, SARS1, SART1, SART3,
SCAF11, SCAP, SCRIB, SCYL2, SDAD1, SDCBP, SDHA, SDHB, SEC23B, SEC24C, SEC31A, SEC31B, SEC61A1, SEH1L, SEPTIN2, SEPTIN7, SEPTIN9, SERBP1, SERPINB12, SET, SETX, SF1, SF3A1, SF3A2, SF3A3,
SF3B1, SF3B2, SF3B3, SF3B4, SF3B5, SFPQ, SGPL1, SHBG, SHMT2, SHOC2, SHROOM3, SIK2, SIK3, SIRT7, SKIC3, SKIC8, SKP1, SLC1A3, SLC25A1, SLC25A11, SLC25A12, SLC25A13, SLC25A3, SLC25A4, SLC25A5,
SLC27A2, SLC2A1, SLC3A2, SLIRP, SLIT2, SLTM, SMAD6, SMAD9, SMARCA2, SMARCA4, SMARCA5, SMARCAD1, SMARCAL1, SMARCB1, SMARCC1, SMARCC2, SMARCD1, SMARCE1, SMC1A, SMC2, SMC3, SMC4, SMCHD1, SMG6, SMN2,
SMU1, SMURF1, SMURF2, SND1, SNRNP200, SNRNP40, SNRNP70, SNRPA, SNRPA1, SNRPB2, SNRPC, SNRPD1, SNRPD2, SNRPD3, SNRPE, SNRPF, SNU13, SNUPN, SNW1, SNX3, SOX15, SPATS2L, SPR, SPTAN1, SPTBN1,
SPTLC1, SQOR, SQSTM1, SREK1, SRI, SRM, SRP14, SRP19, SRP54, SRP68, SRP72, SRP9, SRPK1, SRPRA, SRPRB, SRRM1, SRRM2, SRRT, SRSF1, SRSF11, SRSF2, SRSF3, SRSF4, SRSF5, SRSF6,
SRSF7, SRSF9, SSB, SSBP1, SSR4, SSRP1, STAG1, STAT5B, STAU1, STIP1, STK10, STK3, STK33, STK4, STMN1, STOM, STON2, STRAP, SUB1, SUCLA2, SUCLG1, SUGT1, SUMO1, SUMO2, SUN2,
SUPT4H1, SUPT5H, SUPV3L1, SURF4, SYK, SYMPK, SYNCRIP, SYNE1, SYTL4, TAF1, TAF12, TAF15, TAF9, TAGLN2, TANK, TAOK1, TARDBP, TARS1, TARS2, TBC1D15, TBK1, TBKBP1, TBL1XR1, TCEAL1, TCERG1,
TCP1, TDRD5, TECR, TFAM, TFB2M, TFG, TFPI, TGM3, THBS1, THOC1, THOC2, THRAP3, THUMPD1, TIA1, TIAL1, TICAM2, TJP1, TJP2, TLN1, TMED1, TMED10, TMED2, TMED7, TMED9, TMEM109,
TMEM214, TMPO, TNFRSF14, TNIK, TNK1, TNK2, TNPO1, TNRC6B, TOE1, TOMM34, TOP1, TOP2A, TOX4, TP53, TP53BP1, TPR, TRA2B, TRAF6, TRAP1, TRIM11, TRIM25, TRIM27, TRIM28, TRIM29, TRIM63,
TRIP12, TRIP13, TRMT112, TRMT1L, TRMT2A, TRMT6, TRMT61A, TRPS1, TRRAP, TRUB1, TSG101, TSLIG3A, TSLIG3B, TSN, TSR1, TTC27, TTC9C, TTK, TTLL12, TTN, TUBA1A, TUBA1B, TUBA1C, TUBA3E, TUBA4A,
TUBB, TUBB1, TUBB3, TUBB4B, TUBB6, TUBG1, TUBGCP2, TUBGCP3, TUFM, TWF1, TXN, TYMS, TYSND1, U2AF1, U2AF2, U2SURP, UBA5, UBA52, UBAP2L, UBB, UBC, UBD, UBE2M, UBE2N, UBE2NL,
UBE2O, UBE2Q1, UBE3C, UBL4A, UBL5, UBR2, UBR4, UBR5, UCHL3, UCHL5, UCK2, UFL1, UHRF1, ULK3, UNC45A, UPF1, UPF2, USP10, USP11, USP20, USP34, USP39, USP48, USP7, USP9X,
UTP14A, UTP18, UTP23, UTP3, UTRN, VAMP8, VAPA, VAPB, VARS1, VASP, VBP1, VCAM1, VCL, VCP, VDAC1, VDAC2, VDAC3, VIM, VPS33B, VPS35, VRK1, VTA1, WAPL, WDR18, WDR33,
WDR36, WDR5, WDR6, WDR77, WIZ, WWP1, WWP2, XAB2, XPO1, XPO5, XPO6, XPOT, XRCC1, XRCC5, XRCC6, XRN1, XRN2, YARS1, YARS2, YBEY, YBX1, YBX3, YES1, YTHDC2, YTHDF2,
YTHDF3, YWHAB, YWHAE, YWHAG, YWHAQ, YWHAZ, YY1, ZC3H11A, ZC3H15, ZC3H4, ZC3HAV1, ZCCHC3, ZCCHC8, ZDHHC17, ZFP91, ZFR, ZNF121, ZNF281, ZNF326, ZNF638, ZNF770, ZNF787, ZNRD2, ZRANB2, ZYX
